microRNA set: Bilateria
Species: Gallus gallus
Database: miEAA, MirGeneDB node locus precursor

microRNAs (7):
gga-mir-182 gga-mir-183 gga-mir-184 gga-mir-210a gga-mir-31 gga-mir-375 gga-mir-96
